Organism: Homo sapiens
Source: GenCC gene-disease validity submissions

Genes (1):
- DSG1 (desmoglein 1): supportive (autosomal dominant, Orphanet) PMID:16484817

Disease: focal palmoplantar keratoderma with joint keratoses
Identifier: MONDO:0018252
